Organism: Homo sapiens
Source: ChEA3 tissue library, innate immunity
Content: genes co-expressed with the factor in samples of this tissue

Co-expressed genes (300):
TDRD7, ZNFX1, TNFAIP3, TRAF1, CD274, PPP1R15B, ABTB2, HELZ2, TNFAIP2, CASP7, ELF4, CYLD, RNF19B, ETV3, CFLAR, N4BP2L1, GPR132, RP2, RELA, PTPN1, KLF5, MAP3K8, PNRC1, TRIM26, DCP1A,
FUT4, ELOVL7, IL7, IL10RA, RAP2C, CYTH1, ELK1, CGAS, RFTN1, APOL6, IL15RA, BIRC2, SP140L, CMPK2, ABI1, HERC6, PML, IFIH1, SLC41A2, ANTXR2, PARP14, SLAMF7, TENT2, NIBAN1, NFKB1,
HCG4P11, WHAMM, DDX60L, GORAB, GCH1, DHX58, NOCT, ZC3H12A, STK26, DNAJB6, MASTL, TMEM123, TICAM1, TRIM25, N4BP1, CD40, RP11-726G1.1, CH17-472G23.4, STX11, BMAL2, STX17, UBE2Z, IL1R1, RCSD1, SHFL,
KLF9, BAZ1A, XRN1, PPTC7, ARAP2, CR1L, RP5-966M1.6, IL4R, PHF11, CCNJ, NCOA7, ATP10A, BLZF1, B4GALT5, PI4K2B, NBN, HIVEP2, TNFAIP8, IL15, RIGI, SLC9A8, NFKB2, TRIP10, RIPK1, CYRIA,
RNF213, STRIP2, RHBDF2, MX2, JAK2, PALM2AKAP2, SBNO2, XBP1, PRLR, GRAMD1A, LACTB, RAPGEF2, CCNYL1, ARHGEF11, ANKLE2, ZNRF2, CFHR3, TP53BP2, SSUH2, PDGFRL, GTPBP1, TMEM106A, EPSTI1, WDR86, TRIM14,
TICAM2, MAMLD1, TMEM185B, TRAF3IP2, NKX3-1, SAMSN1, STAT4, IFI44, PLSCR1, NR4A3, ARL5B, TANK, OAS3, ZNF200, ZC3HAV1, CLCF1, LRRC32, SMURF1, SOD2, RIPK2, DDX60, PLAGL2, STAT5A, MICB, PANX1,
IL27, MEFV, EEF1AKMT3, NLRC5, TJP2, PELI1, DTX3L, PARP12, IRF2, STAT3, TLDC2, CDC73, MGAT2, ATXN7L1, ABRAXAS2, ISOC1, RALGAPA1P1, IFIT5, CDYL2, SAV1, MOV10, CMTR1, SOCS1, RIPOR3, MCOLN2,
DENND5A, TAP1, PIM3, RNF31, PPP3CC, PDE4B, PCGF5, IRF1, REL, IL10, ZBTB42, ICAM1, LITAF, NDST2, ACOD1, EDEM1, HAPLN3, PRPF3, CD80, PNPT1, PTGS2, DUSP22, RFFL, PARP9, CYP21A2,
APOL1, XAF1, TMEM39A, LRP12, GBP1, SOCS3, FBXO6, IL1RN, WBP4, C3orf38, AC009950.1, ACOX3, ARID5A, PTPN2, EPG5, MTHFD2, NOD2, HERC5, FBXL12, SERPINB9, TRADD, PATL1, LRCH1, TBC1D22B, TNIP3,
EZH2, MYO1G, BAZ2A, STAT2, ZNF277, CASZ1, LCP2, RBM7, ITPRIPL2, NAMPT, DAPP1, PRXL2C, PTGES3P1, NUP62, CBLN3, IRAK2, DYRK3, SLCO5A1, FKRP, GCNT4, SMAD7, PTX3, PFKFB3, TP53INP2, CD83,
IER5, BCL3, PTGIR, APOL2, NONOP2, ACOT9, NABP1, CSRNP1, RBM43, OSR2, SP100, CYP7B1, HLA-F, ARL8B, HESX1, NUB1, OASL, BATF2, RP11-274B21.3, KIAA0040, SOCS2, RSAD2, AMBRA1, CD44, IMPDH1P10,
GBP4, HDX, SGPP2, TEC, TNFSF9, DENND4A, AC010733.5, MGAM, IFIT3, CMAHP, SIAH2, CCL4, PLA2G4A, PIM1, HS3ST3B1, NFKBIA, LAP3, CASP10, SPSB1, BTN2A1, NECTIN2, NFE2L2, VRK2, TRIM5, HBP1

Transcription factor: PLAGL1 (PLAG1 like zinc finger 1)
